Organism: Homo sapiens
Source: miEAA, miRTarBase mature

microRNAs (4):
hsa-miR-421, hsa-miR-615-3p, hsa-miR-335-5p, hsa-miR-499a-5p

microRNA set: FOXO4
